Pathway: BIOCARTA_BOTULIN_PATHWAY
Species: Homo sapiens
Database: MSigDB C2, Enrichment Map gene sets

Genes (5):
- STX1A (syntaxin 1A)
- VAMP2 (vesicle associated membrane protein 2)
- SNAP25 (synaptosome associated protein 25)
- CHRM1 (cholinergic receptor muscarinic 1)
- CHRNA1 (cholinergic receptor nicotinic alpha 1 subunit)
